Organism: Homo sapiens
Source: ChEA3 tissue library, skin
Content: genes co-expressed with the factor in samples of this tissue

Co-expressed genes (300):
PDC, RP11-622A1.1, RP11-265B8.5, RPS24P12, HTR7P1, RPS23P6, FOXD4L1, RP11-386I23.1, KARS1P1, LRRC37A16P, MRPL35P3, GABRA6, RP11-252P18.1, RP11-737O24.3, RP11-19G24.2, ANKFY1, BRD7, KRAS, RP1-253B10.1, ZNF552, RP11-37J13.1, CCNE1, CTC-571O20.1, EIF4ENIF1, ANKS6,
PAIP1, ZNF510, CTD-2545M3.6, RP3-352A20.1, RP11-536C10.1, RP11-403I13.4, CTD-2349B8.1, HMGN1P26, XPNPEP3, B4GALT6, B3GALNT2, RP5-966M1.5, KLHDC10, CH17-223I5.7, ASS1P5, CTD-2353N24.1, RP11-404P21.9, RP11-19N8.2, SPANXD, TSGA10, USP42, KRT18P25, DCP1A, RP11-234A1.1, SENP6,
AC141586.5, MIGA1, CPEB3, PUM3, LRRC58, WDR45BP1, DUXA, CIBAR1, MTND4P11, EBNA1BP2, RBMX2P3, ANKRD16, PKNOX1, KRIT1, AC138645.2, TTC4, CTF2P, PTTG1P1, EVI5, PTGES3L-AARSD1, MRPS28, SNRPBP1, KCNAB1, UTP25, MAP1LC3BP1,
MED17, RP11-956A19.1, ARIH1, KRT8P23, ZNF780A, RPL23P10, PPHLN1, ATP2C1, TBC1D23, RP11-927P21.5, RPS18P9, RP11-397G5.2, CEP83, RP11-162G10.1, ANKRD26P4, ADO, PRELID3BP8, CDC40, GPR62, WBP4, USP8, ZNF792, MTERF3, TMEM17, FGGY,
POGLUT1, KCTD16, ETFRF1, DEPDC5, SLC7A5P1, SARM1, PRAMEF17, NLK, RBM25, RP11-365D23.4, RP3-522D1.2, SLC35E1, ADAMTS4, RASGRP1, PPP1R12A, RP11-462B18.1, AC068724.1, CMB9-22P13.1, AC007326.1, LRRC37A6P, CLASP2, TSLIG2, HERC4, LLNLR-285B5.1, MAK,
RP13-210D15.4, PHC3, RP13-33H18.1, ANKRA2, ZNF175, RPL31P15, EEF1E1, AL132640.1, FGF14, MLLT10P1, HEATR5B, NDUFB1P2, BMS1P1, SRPK2, MEMO1, API5, PALS1, EXOG, H4C12, AC008173.1, RIOX1, NHSL2, DTWD2, EXOC8, ZFAND5,
DCBLD1, AC005189.6, GUSBP2, ZNF75D, CLK4, AC073333.1, AARSD1, SMC1B, PRKCE, CSTF2, LRRC37A13P, CTD-2651B20.5, RPS20P10, THUMPD2, RPL36AP53, SPPL2A, GDF5-AS1, WDR35, RP11-506B6.7, SMURF2, MGA, EIF5P1, TMEM213, RSBN1L, CTC-539A10.7,
OGFOD1, EPM2AIP1, PEX1, EBF2, ZNF780B, FAM91A1, BPHL, DDHD1, SLC25A12, PRKAB2, MYO9A, METTL15P1, COX4I1P2, COG7, SLC36A3, RP11-52B19.10, LETM2, AC127070.1, RBBP4P2, RP11-6L6.2, STXBP3, RBM26, ZFR2, THUMPD3, RP11-34P1.1,
G6PC2, RP1-274L7.4, AC093166.3, CNPY4, PTGS2, CTD-3105H18.18, RP11-529F4.1, TEX11, FAM186A, ZBED11, RP11-59O2.1, OLFM5P, NEMF, CEP290, SLC16A7, ZNF470, NR3C1, ALG1L14P, BEND2, CRPPA, CALHM5, ATP6V0A2, SASH1, POLR2K, RASA2,
DHDDS, SLC17A9, GAPVD1, RNF212, SLC71A3P, RP11-33E24.3, TRPM6, ZBTB43, ZNF154, RP11-10F11.4, ZNF345, RP11-226E21.4, VENTXP4, VWC2, GCKR, KRT18P61, MBOAT4, LPO, NR1I3, RP11-428L21.2, REST, CFHR1, GTF2IP1, EYS, ZNF280D,
SEMA4G, HMGB1P39, ANKRD20A5P, AC016712.1, GIMAP2, UBE2B, KLHL36, IGHVII-23-1, RP11-583F2.1, AUH, PURB, SMIM15, C12orf43, RP11-23E10.4, ZKSCAN4, RP11-265D19.6, SLC60A2, AGO3, PRRC2C, MEFV, TCF23, BLACE, PRSS48, GCNT4, RAB29,
TLCD3B, EPS15P1, RP11-395C3.1, ESF1, FAM221A, MBLAC2, RP11-624J6.2, CTSW, RP11-252I14.1, CATSPERB, CTD-2515H24.1, PIK3CB, PCSK7, ALX3, PDE6A, METTL23, SLTM, AC026271.5, N4BP2L2, RP11-73E6.2, SCN7A, RERG, FCAR, ANKRD28, AC004158.1

Transcription factor: ZNF12 (zinc finger protein 12)
